# TIGD5 (tigger transposable element derived 5)

Organism: Homo sapiens
Source: ChEA3 tissue library, liver
Content: genes co-expressed with the factor in samples of this tissue

Co-expressed genes (300):
SCRIB PUF60 GPAA1 ZNF696 BOP1 HSF1 HGH1 SACK1H MAF1 ZNF628 TSNARE1 ZNF282 TRMT61A ABCD1 AP5Z1 PYCR3 FAM222A IRF2BP1 IP6K1 SHARPIN GMEB2 PTPN23 STRN4 RBM42 ZNF865
ENTREP3 ZFP41 INTS1 THEM6 GLI4 BRAT1 SCAF1 C19orf47 CPSF1 PAK4 RNPEPL1 EGLN2 SNX8 APC2 BTBD2 ZNF579 ALDH16A1 CLN6 DVL2 TSSK6 CORO1B PPP1R37 ZNF777 GRINA CAPN15
TMEM115 ZNF219 PLOD3 LRFN3 MED16 EEF1D EHMT2 ZFTRAF1 TMEM201 SART1 RNF187 NAIF1 TONSL C1orf35 ZNF687 AARS2 DDX49 MAP3K11 IPO13 CENPB SLC12A9 RRS1 SBF1 WIZ NR2F6
CCDC71 DHX34 DVL1 CCDC97 CIC NFKBIL1 ALG12 BAG6 POLD1 PPP6R1 CAPN10 HSPB1 NELFA HDAC5 ASB16 ZFPL1 DNAAF5 TRABD SAC3D1 NCKIPSD ESS2 TAF6 CEP131 CACTIN MED22
TMEM150B TRIM28 SPSB2 PYGO2 E4F1 PCNX3 VARS1 KRABD3 TNRC18 MEX3D TMUB1 POLRMT AMDHD2 ZNF335 MBD3 PIK3R2 TRAF7 MAP3K10 ABHD8 LMF2 AJM1 FAM50A PPP1R16A NCLN ADCK5
DOHH BICDL1 EXOSC4 CTBP1 NELFB RPAP1 RECQL4 PFKL YDJC SGTA SIX5 ZNF707 NECAB3 ZNF526 MAP2K2 DDX54 VPS18 ZNF787 VPS37C PWWP2B SH3BP5L APOE TRIM65 SF3B4 PDAP1
FBRSL1 RPL8 PKN1 FAAP100 PIAS4 GAREM2 APBA3 FASTK KHSRP MIB2 LRRC14 ZNF784 OPLAH ZNF213 DHX30 LONP1 ZC3H3 VEGFB CC2D1A CTB-50L17.10 MRM1 GNB1L INTS5 SMG5 TBL3
FBXL6 ATP13A1 RBM15B RANGAP1 LRP3 MED25 GLMP LEMD2 HDAC11 BRMS1 FOXP4 PGP RETREG2 CARM1 CDC42EP4 KLHDC3 GSDMD MZT2B SLC35F6 TOP1MT HCFC1 RPS5 ZBTB7B ATG9A CDC42EP1
FBF1 SF3A2 AXIN1 CARD10 SLC52A2 B3GAT3 CLCN7 BICRA KLC2 STX10 ANKRD16 KLHL22 ADM2 CHST13 PARP10 COMMD5 ZNF668 SIRT6 REPIN1 FAM3A PLEC SAMD10 KMT5C USP19 DGCR2
CYC1 EPN1 RPS6KA4 MARK4 FBXL18 TMEM250 SLC39A1 IRAK1 MZT2A DHX37 ZBTB22 GAK TRIM11 NCDN MAPK8IP2 SLC26A6 COX8A CTSD HSD17B1 SMARCA4 GRN ABHD16B NDOR1 ARHGEF18 U2AF2
LZTR1 RTEL1 UFSP1 ZNF574 SLC41A3 AKT1S1 MED26 ZNF672 NCAPH2 DCAF15 MYPOP AMIGO3 LAGE3 RHBDD3 ZNF783 RPLP1 MESP2 TRIM47 DNM2 GNB2 VPS28 AP2A1 BRF1 REXO4 ZNF837
EVI5L GPS1 H2AX FIZ1 MROH6 TYSND1 XRCC3 UBA52 SSBP4 PTGES2 MAP2K7 CLPTM1 AP1B1 HNRNPUL1 RABEP2 ARHGAP39 PGLS SLC26A11 GAS2L1 RNF216 PRMT2IP RP11-514P8.6 TSSK5P RP11-958N24.1 PACSIN1
